Organism: Homo sapiens
Source: DisGeNET, curated associations
Class: Experimental Model of Disease

Associated genes (774):
ADM ANXA1 FAS CA3 CD38 COL1A1 COL1A2 COL6A2 CPS1 CCN2 DDC GHR GPT GSN HMOX1 IGF1 IL1B IL10 ITGB6 JAK2 LEP LGALS3 SMAD4 MMP13 NOS2
NOS3 OTC PDGFRA PDGFRB ENPP2 ABCB1 PLA2G4A PLAT PLAU CCL2 SPARC TGFB1 TGFBR2 THBD TIMP1 TLR4 TNF VWF CASP12 A2M AADAC ABAT ACAT1 ACHE ACP5
ACTA2 ACTN1 ADA ADD3 PLIN2 ADH4 ADORA2A ADORA3 ADRA1B AFM AFP AGL AGT AIF1 ALB ALDH1A1 ALDH2 ALDH1B1 AKR1B1 SLC25A4 ANXA2 ANXA3 ANXA4 ANXA5 APAF1
BIRC3 APOA4 APOBEC1 APP AQP7 ARHGDIB ARRB2 ASAH1 ASNS ATF3 FXYD2 AXL BCR BDH1 BGN BLVRA BMP7 TSPO C1QA C1QB C1QC C5AR1 C7 C8G FMNL1
CAMK2D CAPG CASP1 CASP4 CASP7 CAV1 SERPINA6 SERPINH1 CCNA2 CCNG1 CD5L CD7 CD86 CD36 CD48 CD53 CD63 CD68 CD74 CDK1 CDH5 CDKN1A CDKN3 CDO1 CEBPD
CIDEA AP3S1 CLIC1 CLIC2 ABCC2 CNP CNR1 COL3A1 COL4A1 COL4A2 COL5A1 COL5A2 COL6A1 COL12A1 KLF6 MAP3K8 CRY1 CRYAB CSF1R CSF3 CTSE CTSS CTSZ CXADR CYBA
CYBB CYP1A2 CYP17A1 CYP26A1 DAO AKR1C1 CFD DIO1 DPYS DUSP6 ECT2 S1PR1 EDN1 EGF CELA1 EMP1 ADGRE1 ENPEP EPB41L2 ERN1 EXTL1 F2R FABP2 FABP7 ACSL1
FAT1 FBN1 FCER1G FCGR1A FCGR3A FCN1 FGF2 FGR FHL1 FHL2 FKBP1A FLI1 FLNA FMO1 FOLR2 FOS FYN G6PC1 SLC37A4 GALC GBP2 GC GCHFR GCK GCNT1
GFRA1 GH1 GJA1 GJA4 GK GLS GNAI2 GNGT2 GOT1 GRN CXCL1 GSTA2 GSTA3 GSTM1 GZMA HAGH HAL HCK HELLS NCKAP1L HGF NRG1 HIP1 HMGCR FOXA2
HOXA3 HPCAL1 AGFG1 HSD17B2 ICAM2 IRF8 ID2 ID4 IFI35 IFNA1 IFNA2 IFNG IFNGR1 IFRD1 IGF2R IGFALS IGFBP1 IGFBP2 IGFBP3 IGFBP7 IL2RB IL2RG IL7R IL18 ILK
INHBC CXCL10 INS INPP5D INPPL1 ISG20 ITGA2B ITGAL ITGB1 ITGB2 ITGB3 IVD KCNJ8 KNG1 KRT8 KRT18 KRT19 KTN1 LBP LCN2 LCP1 LCP2 LDHB LGALS1 LGALS2
LIMK2 LMO2 LOX LOXL2 LPL LTA4H LTB LTBP1 LUM EPCAM SMAD2 MDH1 MEOX2 MFAP4 MGAT5 MGMT MGP CXCL9 MKI67 MME MMP1 MMP2 MMP8 MMP9 MMP15
MSN MT1A MT2A MYO1F MYC MYO1C MYO5A MYOC NFE2L2 NFKBIA NFKBIE NID1 NQO2 NPAS2 YBX1 NT5E OAT OSM PC PCK1 PCK2 PDGFA CFP PFKP PFN1
SERPINA4 SERPINB9 PKD2 PKLR PLG PLEK PLOD2 PLSCR1 PLTP POMC PPP1R3C SRGN PRKCB PRKCD PRLR PRNP PRODH LGMN PSMB8 PSMB9 PSMB10 PSME2 PTAFR PTGER2 PTGS1
PTGS2 PTN PTPN1 PTPRC PTPRD PTPRO NECTIN2 PYCR1 RAC2 RARRES1 RBL2 RBM3 RCN1 RCN2 RELA RGS2 RGS3 RGS10 RIT1 RNASE4 RNASEL ROBO2 S100A6 S100A9 S100A10
S100A11 CCL5 CXCL12 SELENOP SELENOW SGCB SLA SLC7A1 SLC10A1 SLC17A1 SLC20A1 SMARCC1 SOAT1 SOX4 SPTAN1 SRD5A1 SRI SREBF1 ST14 SULT1E1 STK10 SULT2A1 ADAM17 TAP2 SERPINA7
TCF4 TCF20 TGFB3 TIAL1 TIMP2 TSPAN8 TPM1 TPM3 TPM4 TYROBP UGCG VASP VAV1 VEGFA EZR VIM VIPR1 TRPV1 WIPF1 XPNPEP2 YWHAG YWHAZ ZFP37 LAPTM5 PXDN
REEP5 TFPI2 TUSC3 GPR68 DYSF ACOX2 FZD8 TAGLN2 BBOX1 NR0B2 RECK ATRN RGS5 ENC1 IKBKG IFITM1 KMO PLPP2 HSD17B6 AKR1C3 SOCS1 SLC4A4 SNAP23 SIGLEC5 TRIM24
CES2 LIN7A IQGAP1 SOCS2 GGH TSC22D1 AP1S2 SKAP2 KYNU NAT8 PSTPIP1 RGN MTMR7 NMI CCNB2 TMSB10 LRRFIP1 LRAT DHRS3 CD83 NREP PTER CD163 B4GALT5 SNAP29
ADIPOQ SLC22A8 LPXN LY86 RPH3AL GMFG NCOR2 ABCG1 GNA14 ZFYVE16 ZEB2 RABGAP1L MVP SLC23A1 GNPDA1 ABCC5 IL18BP ARPC1B SGK2 FRY SLC25A13 LHFPL6 PLIN3 SLC17A2 IGSF6
RAMP1 NDRG1 MYL9 CPQ WFDC2 GPNMB CRTAP UBD PROCR SLC19A2 CXCL13 SMC2 HEXIM1 IGF2BP3 CELF2 NEK6 ALDH1L1 FTCD HPSE FGL2 TRAFD1 RAB40B CLP1 RAB32 SDS
GLIPR1 RAB31 FSTL1 INMT PRAF2 SP140 SYNRG NID2 TFEC CHSY1 R3HDM2 ABLIM3 PDZRN3 SMC5 TBC1D9 KANK1 BICD2 U2SURP COTL1 SIRT1 RHOQ GCAT CES3 ACOT9 AMACR
LY96 CEMIP2 SLC39A6 TNFAIP8 NOCT TMEM184B PAMR1 OLFML2B TKFC NSMF APPL1 TES FBXO9 PTPN18 NUPR1 NBEA STAU2 B9D1 GLS2 HPGDS RAB30 ANGPTL3 THYN1 LGALSL PYCARD
OSGIN1 DPP7 SLC25A24 TAX1BP3 G0S2 NOX4 CLEC4A INSIG2 AADAT HAO2 DCXR CKLF ZDHHC2 SLC15A3 ARMCX1 GASK1B PLAC8 TNFRSF12A SNX7 CSAD ATP6V1D GULP1 ISYNA1 CYRIB DHRS7
ERAP1 RAB8B TM6SF1 FXYD6 FXYD5 HAO1 SASH3 PRR13 SPIN2A OTULINL ZDHHC13 APBB1IP CROT ASPN TOR4A PALMD DRAM1 DHTKD1 NAGK DOCK10 CSGALNACT1 GLT8D1 TMEM165 DBNDD2 CTTNBP2NL
NPDC1 CDC42SE1 PMEPA1 OLFML3 PRTFDC1 ACKR3 RSRP1 PLSCR2 APMAP RTN4 SLC44A2 ATP10D NDRG2 PLEKHH1 ZBTB4 GPAM MAGEE1 TRIB3 CXCL16 PLEKHB1 PRODH2 MID1IP1 SENP2 ELOVL5 SLC22A23
SRR SMOC1 SMOC2 TMBIM1 VSIR SLC39A8 DUS1L ABCG5 ABCG8 NFKBIZ ARHGAP9 AKTIP RMND5B CERK AEN AIDA TRAK2 OTUB2 MIS12 AHNAK TMEM43 PPP1R3B STEAP4 ACBD4 SHCBP1
NIPAL2 WLS MINDY3 SEMA6D RNF39 CD276 DUSP16 COLEC12 VOPP1 CYRIA PLA2G12A LBH UNC93B1 FAHD1 SH3BGRL3 RTP3 YPEL3 INHBE MRO RASSF4 NLRC5 CYSTM1 HOPX MAP1LC3A TUBB6
FAM167B CNDP1 DOCK7 SLAMF9 BMF STARD13 CCDC126 IL33 XTBD1 DEPDC7 MYADM RCSD1 SPSB4 COQ10A SDR42E1 RDH13 L3HYPDH SLC46A1 TMEM106A CYGB GBP4 ARL11 PLD4 JDP2 LRRC28
HYKK CMTM3 SEZ6 SLC43A2 MOB3A ARL8A CD200R1 FAM43A NUDT16 EMB ADHFE1 PTRH1 SELENOM TTC36 SAMD11 HJV RMDN2 SHISA3 TMEM65 RDH10 PRUNE2 ALDH1L2 CLEC4F PPP1R18 ANO6
DIPK2A UNC5CL CNPY4 STAC3 SLC25A30 ARHGAP30 NAP1L5 BLOC1S2 PRTG METRNL EEIG2 LURAP1L TRIM59 EIF4E3 PAQR9 FAM89A NRROS MALAT1 IYD PTRHD1 GPX8 RELL1 TSTD3P CD24

Disease: Liver Cirrhosis, Experimental
UMLS: C0023893
